Kryptolebias marmoratus: curated Gene Ontology annotations
Source: UniProt-GOA
Evidence codes: ISS sequence or structural similarity

response to antibiotic (biological process, GO:0046677)
- hsp90a (Histidine kinase/HSP90-like ATPase domain-containing protein): involved in, ISS

response to cold (biological process, GO:0009409)
- hsp90a: involved in, ISS

response to estrogen (biological process, GO:0043627)
- hsp90b (Histidine kinase/HSP90-like ATPase domain-containing protein): involved in, ISS (occurs in liver)

response to heat (biological process, GO:0009408)
- hsp90a: involved in, ISS

GTPase activity (molecular function, GO:0003924)
- kras (GTPase KRas): enables, ISS

cytoplasm (cellular component, GO:0005737)
- hsp90b: located in, ISS (part of liver)
- hsp90a: located in, ISS
- kras: located in, ISS

cytoplasmic side of plasma membrane (cellular component, GO:0009898)
- kras: located in, ISS

mitochondrial inner membrane (cellular component, GO:0005743)
- mt-cyb (Cytochrome b): located in, ISS

nucleus (cellular component, GO:0005634)
- hsp90b: located in, ISS (part of liver)
- hsp90a: located in, ISS

plasma membrane (cellular component, GO:0005886)
- kras: located in, ISS
